Organism: Homo sapiens
Source: DSigDB
Evidence: PubChem bioassay activity

Targets (6):
- DLD (dihydrolipoamide dehydrogenase)
- VDR (vitamin D receptor): Potency 50.1187 uM
- SENP8 (SUMO peptidase family member, NEDD8 specific)
- LARGE1 (LARGE xylosyl- and glucuronyltransferase 1)
- ATM (ATM serine/threonine kinase): Potency 39.8107 uM
- TDP1 (tyrosyl-DNA phosphodiesterase 1): Potency 16.3601 uM

Compound: 2957-21-3
